Decreased Memory T Cell Number MP:0008050
Mus musculus, Enrichr library MGI Mammalian Phenotype Level 4 2024

Set type: genes associated with a phenotype
Resource: http://www.informatics.jax.org/

Genes (18):
Il15ra, Samd3, Bcl2l1, Il15, Coro1a, Ets1, Bcl6b, Ptprc, Tnfsf13b, Batf3, Rras2, Tbx21, Il7r, Il2rb, Psmb11, Nfkb1, Myc, Eomes
